synaptic signaling
Canis lupus familiaris, Gene Ontology annotations

Cell-cell signaling to, from or within a synapse.

Identifier: GO:0099536
Parent terms: is a cell-cell signaling
Child terms with annotated genes: postsynaptic signal transduction (36); synaptic signaling by nitric oxide (2); trans-synaptic signaling (234); synaptic signaling via neuropeptide (6); signal release from synapse (51)
Aspect: biological process
Evidence codes: IEA electronic annotation

Genes annotated directly: involved in, IEA (11):
DYTN, DTNB, DRP2, AGRN, DTNA, CALB2, DMD, UTRN, CHRM5, GRM1, KCMF1

Further genes annotated to more specific terms (248):
PVALB, HAPLN4, CACNA1A, LIN7C, DLG4, DOC2B, RAB3A, CBLN2, HTR7, CHRNA5, RIMS4, GRIN3B, P2RX2, SNCB, SNAP47, STX2, SNAP29, SYT5, BEGAIN, SYT6, HTR6, GRM7, RPH3AL, CACNA1B, ADORA2A,
SPG11, SNCG, CADM1, GNA11, NOTCH1, RIC3, C1QL4, CPLX1, STX11, A0A8I3NAA7, LY6H, SYT1, ARRB2, SYN3, ERC2, P2RX4, A0A8I3NAH0, RIMS2, SLC17A6, CHRNB3, SYT11, DRD5, CEP89, GABRB2, SV2A,
HTR1B, HRH3, P2RX7, UNC13C, RELA, GUCY1A1, CRH, SYT10, ADRB3, P2RX6, NAPA, SYT12, CHRNA7, PNOC, CBLN3, GABRA3, GRIA3, GABRA4, CHRNB4, PSCA, CRHBP, SYT2, RIMS1, LOC483087, NPR2,
SLC18A3, PPFIA3, GRID2, EFNB3, CHRM1, HRH4, SLC12A6, NAPB, SV2C, CBLN1, SLC5A7, HRH1, VPS54, GRIN2B, C1QTNF3, LY6E, CACNA1E, GRIA1, CNIH2, TENM2, CADPS, SLC12A7, SLC17A7, DAGLA, ERC1,
GLRB, APBA1, HRH2, PTPRD, HTR1E, NPAS4, SYN1, NOS1, P2RX1, STXBP2, CHRNA1, CHRNG, CHRM2, HTR5A, GABRQ, GABRP, SYT7, LOC102154767, GRIK2, SV2B, CADPS2, TH, NPY5R, HTR2B, FCHSD2,
PRKCB, NR3C1, CHRNA4, SLC6A2, HTR1D, ELFN2, GNAQ, DRD3, SYT8, SYT4, A0A8I3RTL1, FCHSD1, CHRNE, SNCA, GLRA4, CPLX4, HTR4, DRD4, EXOC4, PTCHD1, CHAT, GLRA3, GABRA2, GABRG3, GABRG2,
LY6G6D, C1QL3, GABRG1, F2R, RIMBP2, CHRNB1, CHRNA10, CACNB2, SLC6A5, CNIH3, OTOF, STX19, IGSF21, GABRA5, CHRM3, GRIK3, UNC13A, GABRD, HTR1A, RPH3A, INSYN2A, LIN7A, NTRK2, DOC2A, ELFN1,
GABRB1, GRIN3A, CNR2, GRIN2D, PLAT, RAPSN, PMCH, DRD1, TRPV1, VGF, C1QL2, GRIN1, RGS10, SLC17A8, KCNMA1, RIMS3, DRD2, GRIK5, GRIN2C, SYT13, CHRM4, GRID1, GABRA1, APBA2, APBA3,
CPLX3, LYPD1, IL1RAPL1, DLG1, DLG2, PTPRS, SYT3, A0A8I3NJ68, GABRE, STXBP3, PRKCG, P2RX5, CHRNA6, UNC13B, LOC106560021, HTR1F, SYN2, SNAPIN, PRR7, CHRNA3, GLRA1, GLRA2, SNAP23, LIN7B, CHRNB2,
DLG3, IL1RAP, FGF22, DAG1, CHRNA9, SNAP25, CHRND, CHRNA2, GRIN2A, STX1B, BDNF, CPLX2, P2RX3, SLC12A4, HTR2C, ANXA9, LRRK2, GABRB3, HTR2A, PENK, SLC12A5, PDYN, INSYN1
